localisation
Homo sapiens, Harmonizome dataset GeneRIF Biological Term Annotations

Any process in which a cell, a substance, or a cellular entity, such as a protein complex or organelle, is transported to or maintained in a specific location. (Gene Ontology, GO_0051179)

Set type: biological term
Association: gene-biological term associations from literature-supported statements describing functions of genes
Measurement: association by literature curation

Genes (116):
- ACAP1 (ArfGAP with coiled-coil, ankyrin repeat and PH domains 1)
- ACAP2 (ArfGAP with coiled-coil, ankyrin repeat and PH domains 2)
- ADAM12 (ADAM metallopeptidase domain 12)
- APC (APC regulator of Wnt signaling pathway)
- APEX1 (apurinic/apyrimidinic endodeoxyribonuclease 1)
- ASPM (assembly factor for spindle microtubules)
- ATP7A (ATPase copper transporting alpha)
- ATP7B (ATPase copper transporting beta)
- B2M (beta-2-microglobulin)
- BARD1 (BRCA1 associated RING domain 1)
- BCL2 (BCL2 apoptosis regulator)
- BCL2L1 (BCL2 like 1)
- BECN1 (beclin 1)
- BIRC5 (baculoviral IAP repeat containing 5)
- BTRC (beta-transducin repeat containing E3 ubiquitin protein ligase)
- C1QBP (complement C1q binding protein)
- CDC25B (cell division cycle 25B)
- CDC73 (cell division cycle 73)
- CDH1 (cadherin 1)
- CDK1 (cyclin dependent kinase 1)
- CDK2 (cyclin dependent kinase 2)
- CDKN1A (cyclin dependent kinase inhibitor 1A)
- CDKN2A (cyclin dependent kinase inhibitor 2A)
- CENPF (centromere protein F)
- CFTR (CF transmembrane conductance regulator)
- CIITA (class II major histocompatibility complex transactivator)
- CLDN7 (claudin 7)
- CLU (clusterin)
- CTNNA3 (catenin alpha 3)
- CTNNB1 (catenin beta 1)
- DLG1 (discs large MAGUK scaffold protein 1)
- DSC2 (desmocollin 2)
- EP400 (E1A binding protein p400)
- EZR (ezrin)
- FAP (fibroblast activation protein alpha)
- FLT1 (fms related receptor tyrosine kinase 1)
- FOXO3 (forkhead box O3)
- G6PC1 (glucose-6-phosphatase catalytic subunit 1)
- GSTA1 (glutathione S-transferase alpha 1)
- H2AZ1 (H2A.Z variant histone 1)
- HFE (homeostatic iron regulator)
- HIF1A (hypoxia inducible factor 1 subunit alpha)
- HLCS (holocarboxylase synthetase)
- IGF1R (insulin like growth factor 1 receptor)
- IGFBP3 (insulin like growth factor binding protein 3)
- IYD (iodotyrosine deiodinase)
- KAT5 (lysine acetyltransferase 5)
- KLF6 (KLF transcription factor 6)
- KLK5 (kallikrein related peptidase 5)
- KLK6 (kallikrein related peptidase 6)
- KLK7 (kallikrein related peptidase 7)
- KPNA2 (karyopherin subunit alpha 2)
- KPNB1 (karyopherin subunit beta 1)
- LAT (linker for activation of T cells)
- MAL2 (mal, T cell differentiation protein 2)
- MMP3 (matrix metallopeptidase 3)
- MSN (moesin)
- MTDH (metadherin)
- MTOR (mechanistic target of rapamycin kinase)
- MVK (mevalonate kinase)
- MYL2 (myosin light chain 2)
- NCF4 (neutrophil cytosolic factor 4)
- NONO (non-POU domain containing octamer binding)
- NOSIP (nitric oxide synthase interacting protein)
- PAPSS1 (3'-phosphoadenosine 5'-phosphosulfate synthase 1)
- PAPSS2 (3'-phosphoadenosine 5'-phosphosulfate synthase 2)
- PLA2G4A (phospholipase A2 group IVA)
- PLCZ1 (phospholipase C zeta 1)
- POLR1F (RNA polymerase I subunit F)
- PPP1R3A (protein phosphatase 1 regulatory subunit 3A)
- PPP4C (protein phosphatase 4 catalytic subunit)
- PRAF2 (PRA1 domain family member 2)
- PRKACA (protein kinase cAMP-activated catalytic subunit alpha)
- PRKCE (protein kinase C epsilon)
- PRLR (prolactin receptor)
- PROM1 (prominin 1)
- PTEN (phosphatase and tensin homolog)
- PTK2 (protein tyrosine kinase 2)
- PTPRJ (protein tyrosine phosphatase receptor type J)
- PXN (paxillin)
- RAB11FIP1 (RAB11 family interacting protein 1)
- RAC1 (Rac family small GTPase 1)
- RAPGEF3 (Rap guanine nucleotide exchange factor 3)
- RBM10 (RNA binding motif protein 10)
- RDX (radixin)
- SCRIB (scribble planar cell polarity protein)
- SDC1 (syndecan 1)
- SDC2 (syndecan 2)
- SERPINC1 (serpin family C member 1)
- SFPQ (splicing factor proline and glutamine rich)
- SKA3 (spindle and kinetochore associated complex subunit 3)
- SLC1A5 (solute carrier family 1 member 5)
- SLC5A5 (solute carrier family 5 member 5)
- SMN1 (survival of motor neuron 1, telomeric)
- SORT1 (sortilin 1)
- SPHK2 (sphingosine kinase 2)
- SPP1 (secreted phosphoprotein 1)
- STAT3 (signal transducer and activator of transcription 3)
- SUN1 (Sad1 and UNC84 domain containing 1)
- SUPV3L1 (Suv3 like RNA helicase)
- TIMP1 (TIMP metallopeptidase inhibitor 1)
- TMEM18 (transmembrane protein 18)
- TMPRSS6 (transmembrane serine protease 6)
- TNF (tumor necrosis factor)
- TOPBP1 (DNA topoisomerase II binding protein 1)
- TRIP11 (thyroid hormone receptor interactor 11)
- TRPA1 (transient receptor potential cation channel subfamily A member 1)
- TSC1 (TSC complex subunit 1)
- TSPO (translocator protein)
- USP8 (ubiquitin specific peptidase 8)
- UTRN (utrophin)
- VEGFC (vascular endothelial growth factor C)
- VEGFD (vascular endothelial growth factor D)
- WASHC5 (WASH complex subunit 5)
- WT1 (WT1 transcription factor)
- YY1 (YY1 transcription factor)
